Organism: Rattus norvegicus
Source: miRDB v6.0
Method: targets predicted by MirTarget, scored from 50 to 100; a score above 80 is most likely real

Predicted targets, score 80 to 90 (21):
Adamts3, Arpp21, Gan, Hoxd10, Hycc2, Jade1, Kbtbd2, Kctd9, Larp4b, Ldha, Mycn, Mynn, Ndp, Osbpl8, Prpf18, Samd12, Sema3c, Sepsecs, Snx13, Wdr48, Zmym4

Predicted targets, score 90 to 100 (7):
- Blzf1 (basic leucine zipper nuclear factor 1)
- Cbll1 (Cbl proto-oncogene like 1)
- Csde1 (cold shock domain containing E1)
- Idi1 (isopentenyl-diphosphate delta isomerase 1)
- Nap1l5 (nucleosome assembly protein 1-like 5)
- Ppp1r3a (protein phosphatase 1, regulatory subunit 3A)
- Rbms1 (RNA binding motif, single stranded interacting protein 1)

Transcript models since retired from RefSeq, score 80 or more (1):
- NM_001107027

microRNA: rno-miR-500-3p
